MAP1LC3B (Homo sapiens): relations recorded in curated interaction databases

MAP1LC3B interacts with AAMP (IntAct/BioGRID) [PMID 21900206]; AARS1 (BioGRID) [PMID 33545068]; ABCE1 (BioGRID) [PMID 31006538]; ABHD10 (BioGRID) [PMID 31006538]; ABTB3 (IntAct/BioGRID) [PMID 35044719]; ACACA (BioGRID) [PMID 33545068]; ACAD9 (BioGRID) [PMID 33545068]; ACLY (BioGRID) [PMID 29149599]; ACTA2 (IntAct) [PMID 20562859]; ACTB (IntAct) [PMID 20562859]; ACTBL2 (IntAct) [PMID 20562859]; ACTG1 (BioGRID) [PMID 33545068]; ACTN1 (BioGRID) [PMID 31006538]; ACTR2 (BioGRID) [PMID 29149599]; ADD1 (IntAct/BioGRID) [PMID 21900206]; ADNP (IntAct/BioGRID) [PMID 21900206]; ADRB2 (BioGRID) [PMID 25666616]; AFTPH (IntAct/BioGRID) [PMID 35044719]; AHCY (IntAct/BioGRID) [PMID 20562859, 29149599]; AHSA1 (IntAct) [PMID 20562859]; AIFM1 (IntAct) [PMID 20562859]; AKAP11 (BioGRID) [PMID 31006538]; ALB (IntAct) [PMID 20562859]; ALDH1B1 (IntAct) [PMID 20562859]; ALDH7A1 (BioGRID) [PMID 33545068].
MAP1LC3B interacts with ALDOA (BioGRID) [PMID 29149599]; ALPI (BioGRID) [PMID 29149599]; ALYREF (BioGRID) [PMID 31006538]; AMBRA1 (BioGRID) [PMID 30217973]; AMPD1 (IntAct) [PMID 20562859]; ANAPC1 (IntAct) [PMID 20562859]; ANK2 (BioGRID) [PMID 29867141]; ANK3 (BioGRID) [PMID 29867141]; ANKFY1 (IntAct/BioGRID) [PMID 20562859, 31006538]; ANXA2 (BioGRID) [PMID 33545068]; ANXA7 (BioGRID) [PMID 33545068]; AP2A1 (IntAct/BioGRID) [PMID 33545068, 34964704]; AP2B1 (BioGRID) [PMID 33545068]; AP2M1 (IntAct/BioGRID) [PMID 33545068, 34964704]; APOBEC3C (BioGRID) [PMID 33545068]; APP (IntAct/BioGRID) [PMID 25126727, 32814053]; APPL1 (IntAct) [PMID 37219487]; AQR (BioGRID) [PMID 33545068]; ARF4 (BioGRID) [PMID 29149599, 33545068]; ARFGAP1 (IntAct/BioGRID) [PMID 21900206]; ARHGEF17 (BioGRID) [PMID 33545068]; ARMC6 (BioGRID) [PMID 33545068]; ARPC1A (BioGRID) [PMID 33545068]; ARPC2 (BioGRID) [PMID 29149599]; ATG10 (IntAct) [PMID 20562859].
MAP1LC3B interacts with ATG101 (IntAct/DIP/BioGRID) [PMID 24290141]; ATG12 (BioGRID) [PMID 31006538]; ATG13 (IntAct/DIP/BioGRID) [PMID 20562859, 23043107, 24290141, 28253953]; ATG16L1 (IntAct/BioGRID) [PMID 20562859, 23392225, 27875067, 31006538]; ATG16L2 (IntAct) [PMID 20562859]; ATG2A (IntAct/BioGRID) [PMID 20562859, 31006538]; ATG2B (IntAct) [PMID 35044719]; ATG3 (IntAct/BioGRID) [PMID 15355958, 16303767, 18083104, 20562859, 24023838, 31006538 and 1 more]; ATG4A (IntAct/BioGRID) [PMID 20010802, 28287329, 31006538]; ATG4B (IntAct/BioGRID/HPRD) [PMID 15355958, 16169070, 18083104, 19322194, 20010802, 20562859 and 5 more]; ATG4C (IntAct/BioGRID) [PMID 28287329, 37219487]; ATG4D (BioGRID) [PMID 28287329]; ATG5 (IntAct/BioGRID) [PMID 20562859, 31006538]; ATG7 (IntAct/BioGRID/HPRD) [PMID 11890701, 15355958, 16303767, 18083104, 20562859, 24023838 and 2 more]; ATG9A (BioGRID) [PMID 33545068]; ATP5F1A (IntAct) [PMID 20562859]; ATP5F1B (IntAct) [PMID 20562859]; ATP5F1EP2 (BioGRID) [PMID 33545068]; ATP5ME (BioGRID) [PMID 31006538]; ATP5MF-PTCD1 (BioGRID) [PMID 33545068]; ATP5MG (BioGRID) [PMID 31006538]; ATP5PD (BioGRID) [PMID 33545068]; ATP6AP2 (BioGRID) [PMID 31006538]; ATP6V1F (BioGRID) [PMID 31006538]; B2M (BioGRID) [PMID 33545068].
MAP1LC3B interacts with BABAM1 (BioGRID) [PMID 31006538]; BAG4 (IntAct) [PMID 20562859]; BAG6 (BioGRID) [PMID 33241194]; BAP1 (BioGRID) [PMID 35446349]; BAZ1A (BioGRID) [PMID 33545068]; BCCIP (BioGRID) [PMID 33545068]; BIRC6 (BioGRID) [PMID 31213539, 31692446, 33545068]; BLVRA (BioGRID) [PMID 33545068]; BNIP3 (BioGRID) [PMID 23209295]; BNIP3L (BioGRID) [PMID 20010802]; BRD3 (IntAct/BioGRID) [PMID 21900206]; BRD9 (IntAct) [PMID 37219487]; BST2 (BioGRID) [PMID 33545068]; BUB3 (IntAct) [PMID 20562859]; C1QBP (IntAct) [PMID 20562859]; C9orf72 (IntAct) [PMID 27103069]; CACNA1B (BioGRID) [PMID 24566975]; CAD (IntAct) [PMID 20562859]; CALCOCO1 (BioGRID) [PMID 31971854, 33545068]; CALCOCO2 (BioGRID) [PMID 25771791, 33545068]; CALM1 (BioGRID) [PMID 33545068]; CALM2 (BioGRID) [PMID 33545068]; CALM3 (BioGRID) [PMID 33545068]; CAMSAP1 (IntAct/BioGRID) [PMID 35044719]; CAND1 (BioGRID) [PMID 33545068].
MAP1LC3B interacts with CAPZB (IntAct) [PMID 20562859]; CARM1 (IntAct) [PMID 20562859]; CARS2 (BioGRID) [PMID 33545068]; CASP8 (IntAct/BioGRID) [PMID 21900206, 30941888]; CAT (BioGRID) [PMID 33545068]; CAV1 (IntAct/DIP) [PMID 20956295]; CBL (IntAct/DIP) [PMID 22138575]; CCDC124 (BioGRID) [PMID 33545068]; CCDC47 (BioGRID) [PMID 33545068]; CCDC50 (BioGRID) [PMID 32612200]; CCNB1 (BioGRID) [PMID 33545068]; CCND1 (BioGRID) [PMID 29328502]; CCPG1 (IntAct/BioGRID) [PMID 33545068, 35044719]; CCSER2 (IntAct/BioGRID) [PMID 21900206]; CCT2 (IntAct/BioGRID) [PMID 20562859, 35366418]; CCT3 (IntAct/BioGRID) [PMID 20562859, 35366418]; CCT6A (IntAct/BioGRID) [PMID 20562859, 35366418]; CCT7 (IntAct) [PMID 20562859]; CD63 (BioGRID) [PMID 35220892]; CDC27 (BioGRID) [PMID 31006538]; CDC34 (BioGRID) [PMID 33545068]; CDK1 (BioGRID) [PMID 28855742]; CDK5RAP3 (BioGRID) [PMID 31006538]; CDK6 (BioGRID) [PMID 33545068]; CDYL (BioGRID) [PMID 33545068].
MAP1LC3B interacts with CENPJ (IntAct) [PMID 20562859]; CEP112 (BioGRID) [PMID 33545068]; CEP131 (IntAct/DIP) [PMID 24089205]; CHAT (IntAct) [PMID 32814053]; CLDN2 (IntAct) [PMID 34964704]; CLINT1 (IntAct/BioGRID) [PMID 20562859]; CLPX (BioGRID) [PMID 33545068]; CLTA (IntAct/BioGRID) [PMID 21900206]; CLTC (IntAct/BioGRID) [PMID 20562859, 33545068]; CLTCL1 (IntAct) [PMID 20562859]; CLUH (BioGRID) [PMID 33545068]; CMPK1 (BioGRID) [PMID 33545068]; CNOT6 (BioGRID) [PMID 33545068]; COPS6 (BioGRID) [PMID 31006538]; COPS8 (BioGRID) [PMID 31006538]; CORO1B (BioGRID) [PMID 33545068]; CORO1C (IntAct) [PMID 20562859]; CSNK1A1 (BioGRID) [PMID 31006538]; CSNK2A2 (BioGRID) [PMID 33545068]; CSTA (IntAct/BioGRID) [PMID 20562859, 33545068]; CTNNB1 (IntAct/BioGRID) [PMID 23736261, 30806153]; CTPS1 (IntAct/BioGRID) [PMID 20562859, 29149599]; CTR9 (BioGRID) [PMID 31006538]; CUL3 (BioGRID) [PMID 25684205]; CUL9 (IntAct) [PMID 20562859].
MAP1LC3B interacts with CYFIP1 (BioGRID) [PMID 33545068]; CYP51A1 (BioGRID) [PMID 33545068]; DAP3 (IntAct) [PMID 20562859]; DAXX (BioGRID) [PMID 31006538]; DAZAP1 (IntAct) [PMID 20562859]; DBI (IntAct/BioGRID) [PMID 21900206]; DBN1 (IntAct/BioGRID) [PMID 21900206]; DCTN1 (IntAct/BioGRID) [PMID 26638075]; DCTPP1 (BioGRID) [PMID 33545068]; DDX1 (IntAct) [PMID 20562859]; DDX17 (IntAct/BioGRID) [PMID 20562859, 33545068]; DDX24 (IntAct) [PMID 20562859]; DDX3X (IntAct) [PMID 20562859]; DDX41 (IntAct) [PMID 20562859]; DDX5 (IntAct) [PMID 20562859]; DDX50 (BioGRID) [PMID 33545068]; DHDDS (BioGRID) [PMID 31006538]; DHX15 (BioGRID) [PMID 33545068]; DHX16 (BioGRID) [PMID 33545068]; DHX9 (IntAct/BioGRID) [PMID 20562859, 33545068]; DIAPH1 (BioGRID) [PMID 33545068]; DIAPH3 (BioGRID) [PMID 33545068]; DLAT (IntAct) [PMID 20562859]; DNAAF4 (IntAct) [PMID 20562859]; DNAJA2 (IntAct) [PMID 20562859].
MAP1LC3B interacts with DNAJC10 (IntAct) [PMID 20562859]; DNAJC7 (BioGRID) [PMID 33545068]; DNM1L (BioGRID) [PMID 33545068]; DNMT3B (IntAct/BioGRID) [PMID 21900206]; DNPEP (BioGRID) [PMID 33545068]; DOCK1 (IntAct/BioGRID) [PMID 20562859]; DOK1 (IntAct) [PMID 20562859]; DPPA4 (IntAct/BioGRID) [PMID 35044719]; DSG1 (IntAct) [PMID 20562859]; DSP (IntAct) [PMID 20562859]; DYNC1H1 (IntAct) [PMID 20562859]; DYNC1I1 (IntAct) [PMID 32814053]; DYNC1LI1 (IntAct) [PMID 20562859]; EED (IntAct/BioGRID) [PMID 21900206]; EEF1A1 (IntAct) [PMID 20562859]; EEF1A2 (IntAct) [PMID 20562859]; EEF1B2 (IntAct) [PMID 20562859]; EEF1D (IntAct/BioGRID) [PMID 20562859, 33545068]; EEF1G (IntAct) [PMID 20562859]; EEF2 (IntAct/BioGRID) [PMID 20562859, 33545068]; EHMT1 (BioGRID) [PMID 33545068]; EIF2B3 (BioGRID) [PMID 31006538]; EIF4A3 (BioGRID) [PMID 33545068]; ELAVL1 (IntAct) [PMID 20562859]; ELOB (BioGRID) [PMID 31006538].
MAP1LC3B interacts with EMC1 (BioGRID) [PMID 31006538]; EMC8 (BioGRID) [PMID 31006538]; ENO1 (IntAct) [PMID 20562859]; EPHB4 (BioGRID) [PMID 33545068]; EPS8 (IntAct/BioGRID) [PMID 21900206]; ERCC2 (BioGRID) [PMID 33545068]; ERLIN2 (BioGRID) [PMID 33545068]; ERO1A (BioGRID) [PMID 33545068]; EVA1A (BioGRID) [PMID 27490928]; EWSR1 (IntAct) [PMID 20562859]; EXOSC2 (BioGRID) [PMID 33545068]; FADS1 (BioGRID) [PMID 33545068]; FAM91A1 (IntAct) [PMID 20562859]; FAR1 (BioGRID) [PMID 31006538]; FAS (IntAct/DIP) [PMID 20956295]; FASN (IntAct/BioGRID) [PMID 20562859, 29149599, 33545068]; FBXO22 (BioGRID) [PMID 33545068]; FBXW11 (IntAct) [PMID 20562859]; FGF2 (BioGRID) [PMID 33545068]; FGF3 (BioGRID) [PMID 24566975]; FGFR3 (IntAct) [PMID 32814053]; FKBP4 (BioGRID) [PMID 33545068]; FKBP8 (BioGRID) [PMID 31006538]; FLCN (BioGRID) [PMID 25126726]; FLG (IntAct) [PMID 20562859].
MAP1LC3B interacts with FLG2 (IntAct) [PMID 20562859]; FLNB (IntAct) [PMID 20562859]; FLNC (IntAct) [PMID 20562859]; FNIP1 (IntAct) [PMID 20562859]; FOXA1 (BioGRID) [PMID 30572598]; FOXK1 (IntAct) [PMID 20562859]; FOXK2 (IntAct) [PMID 20562859]; FTH1 (BioGRID) [PMID 33545068]; FTL (BioGRID) [PMID 33545068]; FUNDC1 (IntAct/BioGRID) [PMID 20562859, 24671035, 25416956]; FUS (IntAct) [PMID 20562859]; FYCO1 (IntAct/DIP/BioGRID) [PMID 20562859, 23043107, 24089205, 31006538, 35271311]; FYN (BioGRID) [PMID 33545068]; GABARAP (IntAct/BioGRID) [PMID 20562859, 24668264, 33545068]; GABARAPL2 (IntAct/BioGRID) [PMID 19250911, 20562859, 24582747, 33545068]; GAK (BioGRID) [PMID 33545068]; GAPDH (IntAct) [PMID 20562859]; GATAD2A (BioGRID) [PMID 31006538]; GBE1 (BioGRID) [PMID 33545068]; GBF1 (BioGRID) [PMID 31006538]; GEMIN5 (BioGRID) [PMID 33545068]; GFAP (IntAct) [PMID 20562859]; GGH (IntAct) [PMID 20562859]; GJA1 (BioGRID) [PMID 32272685]; GJA3 (BioGRID) [PMID 32272685].
MAP1LC3B interacts with GJA4 (BioGRID) [PMID 32272685]; GJA5 (BioGRID) [PMID 32272685]; GJA8 (BioGRID) [PMID 32272685]; GLO1 (IntAct) [PMID 20562859]; GMPS (IntAct) [PMID 20562859]; GNAI2 (BioGRID) [PMID 33545068]; GNAS (BioGRID) [PMID 33545068]; GORASP2 (IntAct/BioGRID) [PMID 25416956, 32296183]; GPHN (BioGRID) [PMID 31006538]; GPI (IntAct) [PMID 20562859]; GPRASP2 (BioGRID) [PMID 31006538]; GRB2 (BioGRID) [PMID 33545068]; GRN (IntAct) [PMID 32814053]; GSK3A (BioGRID) [PMID 33545068]; GSTM3 (BioGRID) [PMID 33545068]; GSTP1 (IntAct) [PMID 20562859]; GYS1 (IntAct) [PMID 20562859]; H1-1 (BioGRID) [PMID 31006538]; H1-2 (IntAct) [PMID 20562859]; H1-4 (BioGRID) [PMID 33545068]; H1-5 (BioGRID) [PMID 33545068]; HADHA (IntAct/BioGRID) [PMID 20562859, 33545068]; HADHB (IntAct/BioGRID) [PMID 20562859]; HAUS7 (BioGRID) [PMID 33545068]; HEATR3 (BioGRID) [PMID 31006538].
MAP1LC3B interacts with HECTD1 (BioGRID) [PMID 33545068]; HERC2 (IntAct) [PMID 20562859]; HERC4 (BioGRID) [PMID 33545068]; HGS (BioGRID) [PMID 33545068]; HLA-A (BioGRID) [PMID 33545068]; HMGB1 (IntAct) [PMID 23303669]; HNRNPA0 (IntAct) [PMID 20562859]; HNRNPA1 (IntAct) [PMID 20562859]; HNRNPA2B1 (IntAct) [PMID 20562859]; HNRNPA3 (IntAct/BioGRID) [PMID 20562859, 33545068]; HNRNPAB (IntAct) [PMID 20562859]; HNRNPC (IntAct) [PMID 20562859]; HNRNPCL1 (IntAct) [PMID 20562859]; HNRNPD (IntAct) [PMID 20562859]; HNRNPDL (IntAct) [PMID 20562859]; HNRNPF (IntAct) [PMID 20562859]; HNRNPH1 (IntAct) [PMID 20562859]; HNRNPH2 (IntAct) [PMID 20562859]; HNRNPH3 (IntAct/BioGRID) [PMID 20562859, 33545068]; HNRNPK (IntAct) [PMID 20562859]; HNRNPL (IntAct) [PMID 20562859]; HNRNPM (IntAct) [PMID 20562859]; HNRNPR (IntAct/BioGRID) [PMID 20562859, 31006538]; HNRNPU (IntAct) [PMID 20562859]; HNRNPUL1 (IntAct/BioGRID) [PMID 20562859, 31006538].
MAP1LC3B interacts with HPRT1 (BioGRID) [PMID 33545068]; HSD17B10 (IntAct) [PMID 20562859]; HSP90AA1 (BioGRID) [PMID 29149599]; HSP90AB1 (IntAct/BioGRID) [PMID 20562859, 29149599, 33545068]; HSP90AB2P (IntAct) [PMID 20562859]; HSPA1A (IntAct) [PMID 20562859, 32814053]; HSPA1B (IntAct) [PMID 20562859]; HSPA1L (IntAct/BioGRID) [PMID 20562859, 31006538]; HSPA4 (IntAct) [PMID 20562859]; HSPA4L (IntAct) [PMID 20562859]; HSPA5 (IntAct) [PMID 20562859]; HSPA6 (IntAct) [PMID 20562859]; HSPA7 (IntAct) [PMID 20562859]; HSPA8 (IntAct/BioGRID) [PMID 20562859, 29149599, 33545068]; HSPA9 (IntAct/BioGRID) [PMID 20562859, 33545068]; HSPB1 (IntAct/BioGRID) [PMID 20562859, 29149599, 33545068]; HSPBP1 (BioGRID) [PMID 33545068]; HSPD1 (IntAct) [PMID 20562859]; HSPG2 (BioGRID) [PMID 29149599]; HSPH1 (IntAct) [PMID 20562859]; HTT (IntAct) [PMID 20417604, 23303669]; HUWE1 (IntAct) [PMID 20562859]; HYPK (BioGRID) [PMID 34836490]; IARS1 (IntAct) [PMID 20562859]; IFIH1 (BioGRID) [PMID 32612200].
MAP1LC3B interacts with IGF2BP1 (IntAct) [PMID 20562859]; ILF2 (IntAct) [PMID 20562859]; ILF3 (IntAct) [PMID 20562859]; IMPDH2 (BioGRID) [PMID 29149599, 33545068]; IPO5 (IntAct/BioGRID) [PMID 20562859, 33545068]; IPO7 (BioGRID) [PMID 33545068]; IQSEC1 (IntAct) [PMID 20562859]; IRF3 (BioGRID) [PMID 35100065]; IRGQ (IntAct/BioGRID) [PMID 31006538, 32296183]; ITGB3 (IntAct) [PMID 33436498]; JUP (IntAct) [PMID 20562859]; KBTBD6 (IntAct/BioGRID) [PMID 20562859, 25684205]; KBTBD7 (IntAct/BioGRID/HPRD) [PMID 16169070, 20562859, 21900206, 25684205]; KCNH2 (IntAct) [PMID 20562859]; KEAP1 (IntAct/DIP/BioGRID) [PMID 20173742, 20562859, 24089205, 33545068]; KIF21A (BioGRID) [PMID 33545068]; KIF22 (BioGRID) [PMID 33545068]; KLC1 (BioGRID) [PMID 31006538]; KLHL12 (IntAct) [PMID 20562859]; KLHL5 (IntAct/BioGRID) [PMID 21900206]; KPNA3 (BioGRID) [PMID 31006538]; KPNA6 (BioGRID) [PMID 33545068]; KRT1 (IntAct) [PMID 20562859]; KRT10 (IntAct/BioGRID) [PMID 20562859, 31006538]; KRT13 (IntAct) [PMID 20562859].
MAP1LC3B interacts with KRT14 (IntAct) [PMID 20562859]; KRT16 (IntAct) [PMID 20562859]; KRT2 (IntAct/BioGRID) [PMID 20562859, 31006538, 33545068]; KRT24 (IntAct) [PMID 20562859]; KRT5 (IntAct) [PMID 20562859]; KRT71 (IntAct) [PMID 20562859]; KRT75 (IntAct) [PMID 20562859]; KRT76 (IntAct) [PMID 20562859]; KRT77 (IntAct) [PMID 20562859]; KRT78 (IntAct) [PMID 20562859]; KRT9 (IntAct) [PMID 20562859]; KXD1 (IntAct/BioGRID/HPRD) [PMID 16189514, 25416956]; KYAT3 (IntAct) [PMID 20562859]; LAMC1 (BioGRID) [PMID 29149599]; LAMP1 (BioGRID) [PMID 29048433, 34943907]; LAMP2 (BioGRID) [PMID 31410188]; LANCL2 (BioGRID) [PMID 33545068]; LARS1 (BioGRID) [PMID 33545068]; LETM1 (BioGRID) [PMID 31006538]; LGALS3BP (IntAct) [PMID 20562859]; LIMA1 (BioGRID) [PMID 33545068]; LMNA (DIP) [PMID 26524528]; LMNB1 (IntAct/DIP/BioGRID) [PMID 26524528]; LMNB2 (DIP) [PMID 26524528]; LMO7 (BioGRID) [PMID 31006538].
MAP1LC3B interacts with LPL (BioGRID) [PMID 33545068]; LRBA (BioGRID) [PMID 31006538]; LRRC47 (IntAct) [PMID 20562859]; LRRFIP2 (BioGRID) [PMID 31006538]; LUC7L2 (IntAct/BioGRID/HPRD) [PMID 16169070, 20562859, 21900206]; LYPLAL1 (BioGRID) [PMID 33545068]; LZTR1 (BioGRID) [PMID 30442766]; MAGED1 (BioGRID) [PMID 31006538]; MAP1A (IntAct/BioGRID) [PMID 18083104, 20562859, 31006538, 35271311]; MAP1B (IntAct/DIP/BioGRID) [PMID 18083104, 20562859, 24089205, 31006538, 35271311]; MAP1LC3A (IntAct/BioGRID) [PMID 20562859, 24067654, 35271311]; MAP1LC3B2 (IntAct) [PMID 20562859]; MAP1S (IntAct/BioGRID) [PMID 20562859, 31006538]; MAPK15 (BioGRID) [PMID 22948227]; MAPT (IntAct/BioGRID) [PMID 35063084, 35831314]; MATR3 (IntAct/BioGRID) [PMID 20562859, 31006538]; MBD3 (BioGRID) [PMID 33545068]; MCM3 (IntAct) [PMID 20562859]; MDC1 (BioGRID) [PMID 33545068]; MESD (IntAct/BioGRID) [PMID 32296183]; METTL13 (BioGRID) [PMID 33545068]; MFSD12 (BioGRID) [PMID 33545068]; MGST1 (BioGRID) [PMID 33545068]; MIF (IntAct) [PMID 20562859]; MISP (BioGRID) [PMID 33545068].
MAP1LC3B interacts with MKI67 (BioGRID) [PMID 33545068]; MKRN1 (IntAct/BioGRID) [PMID 21900206]; MMP2 (IntAct) [PMID 20562859]; MOAP1 (BioGRID) [PMID 33783314]; MRFAP1 (IntAct/BioGRID) [PMID 21900206]; MRPS26 (BioGRID) [PMID 33545068]; MRTFA (IntAct/BioGRID) [PMID 35044719]; MTCH2 (BioGRID) [PMID 33545068, 33783314]; MTHFD1 (BioGRID) [PMID 31006538]; MTMR14 (IntAct/BioGRID) [PMID 19590496, 31006538]; MTMR4 (BioGRID) [PMID 33545068]; MTX1 (BioGRID) [PMID 34037656]; MYBL2 (IntAct/BioGRID) [PMID 21900206]; MYO1B (BioGRID) [PMID 33545068]; MYO1C (BioGRID) [PMID 33545068]; NBAS (BioGRID) [PMID 31006538]; NBR1 (IntAct/BioGRID) [PMID 19250911, 20562859, 24879152, 29149599, 31857374, 33545068]; NCL (IntAct) [PMID 20562859]; NCOA4 (BioGRID) [PMID 33545068]; NCOA5 (IntAct) [PMID 20562859]; NCOA7 (IntAct) [PMID 20562859]; NCOR1 (IntAct) [PMID 37219487]; NDFIP1 (BioGRID) [PMID 33545068]; NDUFAF4 (BioGRID) [PMID 33545068]; NDUFS8 (BioGRID) [PMID 33545068].
MAP1LC3B interacts with NEDD1 (BioGRID) [PMID 33545068]; NEDD4 (IntAct/BioGRID) [PMID 20562859, 28085563, 28470758, 29021346, 29251248, 35044719]; NEK9 (IntAct/BioGRID) [PMID 20562859, 31857374]; NEURL4 (IntAct) [PMID 35044719]; NFIC (BioGRID) [PMID 33545068]; NFKB1 (IntAct) [PMID 20562859]; NFKB2 (BioGRID) [PMID 29149599]; NGB (BioGRID) [PMID 34943907]; NHERF2 (BioGRID) [PMID 33545068]; NIPSNAP1 (IntAct/BioGRID) [PMID 20562859, 34037656]; NIPSNAP2 (IntAct/BioGRID) [PMID 20562859, 31006538]; NLE1 (BioGRID) [PMID 33545068]; NOA1 (BioGRID) [PMID 33545068]; NOLC1 (BioGRID) [PMID 31006538]; NPM1 (IntAct) [PMID 20562859]; NPR3 (BioGRID) [PMID 33545068]; NSMAF (IntAct/BioGRID) [PMID 20562859, 31006538]; NUDT1 (IntAct) [PMID 20562859]; NUDT21 (IntAct) [PMID 20562859]; NUFIP2 (BioGRID) [PMID 33545068]; NUMB (BioGRID) [PMID 33545068]; NUP155 (BioGRID) [PMID 33545068]; NUP210 (IntAct) [PMID 20562859]; NUP88 (IntAct) [PMID 20562859]; OFD1 (IntAct/DIP) [PMID 24089205, 33368531].
MAP1LC3B interacts with OPTN (IntAct/BioGRID) [PMID 21617041, 23805866, 25026213, 30679426, 32296703]; OTUB1 (BioGRID) [PMID 33545068]; P3H1 (IntAct) [PMID 20562859]; P4HB (BioGRID) [PMID 33545068]; PAICS (IntAct/BioGRID) [PMID 20562859, 29149599, 33545068]; PARP1 (BioGRID) [PMID 33545068]; PAWR (BioGRID) [PMID 33545068]; PCM1 (IntAct/DIP/BioGRID) [PMID 24089205, 29149599]; PCMT1 (IntAct) [PMID 20562859]; PCNA (IntAct) [PMID 20562859]; PCNT (IntAct/BioGRID) [PMID 35044719]; PDCD6 (IntAct) [PMID 20562859]; PDCD6IP (BioGRID) [PMID 33545068]; PDCL (BioGRID) [PMID 31006538]; PDHB (IntAct) [PMID 20562859]; PDIA3 (BioGRID) [PMID 31006538]; PDIA6 (IntAct) [PMID 20562859]; PDS5A (BioGRID) [PMID 33545068]; PDXK (IntAct) [PMID 20562859]; PDZD8 (BioGRID) [PMID 31006538]; PEF1 (IntAct/BioGRID) [PMID 20562859, 31006538]; PES1 (BioGRID) [PMID 33545068]; PFDN2 (BioGRID) [PMID 31006538]; PFKM (BioGRID) [PMID 33545068]; PFKP (BioGRID) [PMID 33545068].
MAP1LC3B interacts with PFN1 (IntAct) [PMID 20562859]; PGM2 (BioGRID) [PMID 33545068]; PHB1 (IntAct) [PMID 20562859]; PHB2 (IntAct/BioGRID) [PMID 20562859, 29416008, 31177901]; PHF6 (BioGRID) [PMID 33545068]; PHGDH (IntAct) [PMID 20562859]; PINK1 (IntAct/BioGRID) [PMID 20153330, 30907226]; PIP5K1A (BioGRID) [PMID 33545068]; PIR (BioGRID) [PMID 33545068]; PKM (IntAct) [PMID 20562859]; PKP3 (BioGRID) [PMID 33545068]; PLCB4 (BioGRID) [PMID 33545068]; PLEC (IntAct) [PMID 20562859]; PLEKHM1 (BioGRID) [PMID 28325809]; PML (BioGRID) [PMID 25419843]; PMVK (HPRD) [PMID 16303767]; PNO1 (BioGRID) [PMID 33545068]; POLRMT (BioGRID) [PMID 33545068]; PON2 (BioGRID) [PMID 33545068]; PPIA (IntAct) [PMID 20562859]; PPP1CC (IntAct/BioGRID) [PMID 20562859, 31006538, 33545068]; PPP2R1A (IntAct) [PMID 20562859]; PRDX1 (IntAct/BioGRID) [PMID 20562859, 29149599]; PRDX2 (IntAct) [PMID 20562859]; PRDX3 (IntAct) [PMID 20562859].
MAP1LC3B interacts with PREP (BioGRID) [PMID 33545068]; PRKACA (BioGRID) [PMID 33545068]; PRKAR1A (IntAct/BioGRID) [PMID 20562859, 31006538, 33545068]; PRKCI (IntAct/BioGRID) [PMID 20562859, 31006538, 33545068]; PRKCZ (BioGRID) [PMID 31857374]; PRKDC (IntAct) [PMID 20562859]; PRKN (IntAct) [PMID 25244949, 32814053]; PRPF38B (BioGRID) [PMID 33545068]; PRPF8 (IntAct) [PMID 20562859]; PRPSAP2 (BioGRID) [PMID 33545068]; PRRC2A (BioGRID) [PMID 31006538]; PRRC2C (BioGRID) [PMID 33545068]; PRUNE2 (IntAct/BioGRID) [PMID 35044719]; PSMA6 (BioGRID) [PMID 27791183]; PSMD13 (BioGRID) [PMID 33545068]; PSMD9 (BioGRID) [PMID 33545068]; PSME1 (BioGRID) [PMID 33545068]; PTBP1 (IntAct) [PMID 20562859]; PTDSS1 (BioGRID) [PMID 33545068]; PTGES3 (BioGRID) [PMID 31006538]; QARS1 (BioGRID) [PMID 33545068]; RAB11A (BioGRID) [PMID 31213539]; RAB13 (BioGRID) [PMID 33545068]; RAB14 (BioGRID) [PMID 33545068]; RAB18 (BioGRID) [PMID 33545068].
MAP1LC3B interacts with RAB1A (BioGRID) [PMID 33545068]; RAB2A (BioGRID) [PMID 33545068]; RAB33B (IntAct) [PMID 19590496]; RAB3GAP1 (BioGRID) [PMID 31006538]; RAB3GAP2 (BioGRID) [PMID 31006538]; RAB5C (BioGRID) [PMID 33545068]; RAB7A (BioGRID) [PMID 33545068]; RAB8A (BioGRID) [PMID 31213539]; RABEP1 (BioGRID) [PMID 31006538]; RABGAP1 (IntAct) [PMID 20562859]; RABGGTB (BioGRID) [PMID 33545068]; RABL6 (BioGRID) [PMID 31006538]; RAD1 (IntAct/BioGRID/HPRD) [PMID 16169070, 33545068]; RAN (BioGRID) [PMID 33545068]; RANBP2 (IntAct) [PMID 20562859]; RAP1GAP (IntAct/BioGRID) [PMID 21900206]; RASAL3 (IntAct/BioGRID) [PMID 35044719]; RASSF1 (IntAct) [PMID 20562859]; RASSF3 (IntAct) [PMID 20562859]; RASSF5 (IntAct/BioGRID) [PMID 20562859, 31006538]; RB1CC1 (IntAct/DIP/BioGRID) [PMID 24290141, 28253953]; RBM14 (BioGRID) [PMID 31006538]; RBM15 (BioGRID) [PMID 35044719]; RBM25 (BioGRID) [PMID 31006538]; RBM39 (IntAct/BioGRID) [PMID 20562859, 31006538].
MAP1LC3B interacts with RBMX (IntAct/BioGRID) [PMID 20562859, 31006538]; RBMXL2 (IntAct) [PMID 20562859]; RCBTB1 (IntAct) [PMID 20562859]; RDX (BioGRID) [PMID 33545068]; RET (BioGRID) [PMID 29149599]; RETREG1 (IntAct/DIP/BioGRID) [PMID 26040720, 31006538, 31410188]; RETREG2 (IntAct/DIP/BioGRID) [PMID 21900206, 26040720]; RETREG3 (IntAct/DIP) [PMID 26040720]; RHEB (BioGRID) [PMID 33545068]; RHOA (BioGRID) [PMID 33545068]; RHOG (BioGRID) [PMID 33545068]; RIC1 (IntAct/BioGRID) [PMID 35044719]; RIGI (BioGRID) [PMID 32612200]; RINT1 (BioGRID) [PMID 31006538]; RIPOR1 (IntAct/BioGRID) [PMID 21900206]; RNF123 (IntAct) [PMID 20562859]; RPA2 (BioGRID) [PMID 33545068]; RPL11 (IntAct/BioGRID) [PMID 20562859, 31006538]; RPL12 (IntAct) [PMID 20562859]; RPL15 (BioGRID) [PMID 31006538]; RPL18 (BioGRID) [PMID 31006538]; RPL21 (IntAct) [PMID 20562859]; RPL22 (IntAct) [PMID 20562859]; RPL23A (IntAct) [PMID 20562859]; RPL28 (BioGRID) [PMID 31006538].
MAP1LC3B interacts with RPL30 (BioGRID) [PMID 31006538]; RPL36A (BioGRID) [PMID 31006538]; RPL38 (IntAct) [PMID 20562859]; RPL4 (IntAct) [PMID 20562859]; RPL7 (BioGRID) [PMID 31006538]; RPL8 (IntAct) [PMID 20562859]; RPLP0 (IntAct) [PMID 20562859]; RPLP1 (IntAct/BioGRID) [PMID 20562859, 21900206]; RPLP2 (IntAct/BioGRID) [PMID 20562859, 33545068]; RPS14 (IntAct/BioGRID) [PMID 20562859, 33545068]; RPS16 (BioGRID) [PMID 33545068]; RPS20 (IntAct) [PMID 20562859]; RPS23 (BioGRID) [PMID 33545068]; RPS27A (IntAct/BioGRID) [PMID 18083104, 20562859, 33545068]; RPS28 (BioGRID) [PMID 33545068]; RPS3 (IntAct) [PMID 20562859]; RPS4X (IntAct) [PMID 20562859]; RPS5 (BioGRID) [PMID 33545068]; RPS8 (IntAct) [PMID 20562859]; RPTN (IntAct) [PMID 20562859]; RRM1 (BioGRID) [PMID 29149599]; RTCB (IntAct/BioGRID) [PMID 20562859, 33545068]; RUVBL2 (IntAct) [PMID 20562859]; S100A2 (BioGRID) [PMID 33545068]; SAFB (IntAct/BioGRID) [PMID 20562859, 21900206, 31006538].
MAP1LC3B interacts with SAFB2 (IntAct/BioGRID) [PMID 20562859, 31006538]; SAMHD1 (IntAct) [PMID 20562859]; SAMM50 (BioGRID) [PMID 34037656]; SARNP (BioGRID) [PMID 33545068]; SCAMP3 (BioGRID) [PMID 33545068]; SCD (BioGRID) [PMID 31006538]; SCOC (IntAct) [PMID 22354037]; SCYL1 (BioGRID) [PMID 31006538]; SCYL2 (BioGRID) [PMID 31006538]; SEC23A (IntAct) [PMID 20562859]; SEC24C (IntAct) [PMID 20562859]; SEC62 (BioGRID) [PMID 31006538]; SEM1 (IntAct/BioGRID) [PMID 21900206]; SEPTIN11 (BioGRID) [PMID 33545068]; SEPTIN3 (IntAct/BioGRID) [PMID 35932293]; SEPTIN7 (BioGRID) [PMID 33545068]; SERBP1 (IntAct) [PMID 20562859]; SERPINB1 (BioGRID) [PMID 33545068]; SESN2 (IntAct) [PMID 25040165]; SF3A2 (BioGRID) [PMID 33545068]; SF3B1 (BioGRID) [PMID 33545068]; SFPQ (IntAct) [PMID 20562859]; SHMT1 (IntAct) [PMID 20562859]; SIRT1 (IntAct/DIP) [PMID 18296641]; SLC16A1 (IntAct) [PMID 20562859].
MAP1LC3B interacts with SLC25A10 (BioGRID) [PMID 33545068]; SLC25A13 (IntAct) [PMID 20562859]; SLC25A22 (BioGRID) [PMID 33545068]; SLC25A5 (IntAct) [PMID 20562859]; SLC25A6 (IntAct/BioGRID) [PMID 20562859, 33545068]; SLC39A14 (BioGRID) [PMID 33545068]; SMARCB1 (IntAct/BioGRID) [PMID 21900206]; SMARCC1 (BioGRID) [PMID 31006538]; SMARCC2 (BioGRID) [PMID 31006538, 33545068]; SMC3 (BioGRID) [PMID 33545068]; SMYD5 (BioGRID) [PMID 33545068]; SNCA (IntAct/BioGRID) [PMID 20417604, 34084775]; SND1 (BioGRID) [PMID 33545068]; SNRPB (IntAct) [PMID 20562859]; SNRPC (IntAct) [PMID 20562859]; SNRPD1 (IntAct) [PMID 20562859]; SNRPD3 (IntAct) [PMID 20562859]; SNRPE (IntAct) [PMID 20562859]; SNU13 (IntAct/BioGRID) [PMID 21988832]; SNX18 (BioGRID) [PMID 23878278]; SOCS2 (BioGRID) [PMID 34819832]; SPAG9 (IntAct/BioGRID) [PMID 21900206]; SPART (BioGRID) [PMID 33545068]; SPTAN1 (IntAct/BioGRID) [PMID 20562859, 31006538]; SPTBN1 (IntAct) [PMID 20562859].
MAP1LC3B interacts with SQSTM1 (IntAct/DIP/BioGRID/HPRD) [PMID 16169070, 18083104, 19250911, 20010802, 20173742, 20562859 and 35 more]; SRC (BioGRID) [PMID 29965781]; SRM (BioGRID) [PMID 33545068]; SRP19 (BioGRID) [PMID 31006538]; SRRM2 (IntAct) [PMID 20562859]; SRSF1 (IntAct) [PMID 20562859]; SRSF7 (IntAct) [PMID 20562859]; SSB (IntAct) [PMID 20562859]; SSBP1 (IntAct) [PMID 20562859]; STAT1 (BioGRID) [PMID 33545068, 35831314]; STBD1 (IntAct) [PMID 20562859]; STK3 (IntAct/BioGRID) [PMID 20562859, 31006538, 31857374]; STK36 (IntAct/BioGRID) [PMID 35044719]; STK4 (IntAct/BioGRID) [PMID 20562859, 31857374, 35271311]; STT3A (BioGRID) [PMID 33545068]; STX10 (BioGRID) [PMID 27791468]; STX11 (BioGRID) [PMID 27791468]; STX12 (BioGRID) [PMID 27791468]; STX17 (BioGRID) [PMID 27791468]; STX6 (BioGRID) [PMID 27791468]; SYNCRIP (IntAct) [PMID 20562859]; SYNGR2 (BioGRID) [PMID 33545068]; SYNRG (BioGRID) [PMID 31006538]; TAF15 (IntAct) [PMID 20562859]; TAF4 (BioGRID) [PMID 31006538].
MAP1LC3B interacts with TAF7 (IntAct/BioGRID) [PMID 21900206]; TAMM41 (BioGRID) [PMID 33545068]; TAP1 (BioGRID) [PMID 33545068]; TAX1BP1 (BioGRID) [PMID 23209807, 26451915, 33545068]; TBC1D15 (IntAct/BioGRID) [PMID 20562859, 33545068]; TBC1D17 (BioGRID) [PMID 22354992]; TBC1D25 (BioGRID) [PMID 21383079]; TBC1D2B (IntAct) [PMID 20562859]; TBC1D5 (IntAct/BioGRID) [PMID 22354992, 35044719]; TBC1D9 (BioGRID) [PMID 22354992]; TBC1D9B (BioGRID) [PMID 22354992]; TBK1 (IntAct/BioGRID) [PMID 21617041, 33545068, 37219487]; TCOF1 (BioGRID) [PMID 31006538, 33545068]; TCP1 (IntAct/BioGRID) [PMID 20562859, 35366418]; TECPR2 (IntAct) [PMID 20562859]; TEX264 (BioGRID) [PMID 31006538]; TFG (IntAct) [PMID 20562859]; TFRC (BioGRID) [PMID 27791468]; TGM3 (IntAct) [PMID 20562859]; THAP7 (IntAct/BioGRID) [PMID 21900206]; TIA1 (IntAct) [PMID 20562859]; TIAL1 (IntAct) [PMID 20562859]; TIMM50 (IntAct) [PMID 20562859]; TMA16 (IntAct) [PMID 20562859]; TMEM160 (IntAct/BioGRID) [PMID 20562859].
MAP1LC3B interacts with TMEM192 (BioGRID) [PMID 33545068]; TMEM33 (BioGRID) [PMID 33545068]; TMOD3 (IntAct/BioGRID) [PMID 21900206]; TNIP1 (IntAct/BioGRID) [PMID 25416956, 31515488, 33545068]; TNRC6B (IntAct) [PMID 20562859]; TOMM20 (BioGRID) [PMID 30907226]; TP53 (BioGRID) [PMID 25144556]; TPD52L2 (IntAct) [PMID 37219487]; TPP2 (BioGRID) [PMID 33545068]; TPPP (BioGRID) [PMID 34084775]; TRA2A (IntAct) [PMID 20562859]; TRA2B (BioGRID) [PMID 33545068]; TRAF3 (BioGRID) [PMID 33545068]; TRAF6 (BioGRID) [PMID 30806153]; TRAP1 (IntAct) [PMID 20562859]; TRIM21 (IntAct/BioGRID) [PMID 20562859, 26347139, 36692217]; TRIM28 (IntAct) [PMID 20562859]; TRIM32 (BioGRID) [PMID 31685529]; TRIM67 (BioGRID) [PMID 36215168]; TRIM7 (BioGRID) [PMID 36042481]; TRIO (BioGRID) [PMID 33545068]; TRIP13 (BioGRID) [PMID 29149599, 31006538, 33545068]; TRMT10C (BioGRID) [PMID 33545068]; TRMT11 (BioGRID) [PMID 33545068]; TSPO (BioGRID) [PMID 33545068].
MAP1LC3B interacts with TTLL12 (BioGRID) [PMID 31006538]; TTN (IntAct/BioGRID) [PMID 20562859, 35044719]; TUBA1B (BioGRID) [PMID 31006538]; TUBA1C (IntAct) [PMID 20562859]; TUBA4A (IntAct/BioGRID) [PMID 20562859, 33545068]; TUBB (IntAct/BioGRID) [PMID 20562859, 33545068]; TUBB1 (IntAct) [PMID 20562859]; TUBB2A (IntAct) [PMID 20562859]; TUBB4B (IntAct) [PMID 20562859]; TUFM (IntAct) [PMID 20562859]; TXN (IntAct/BioGRID) [PMID 20562859, 33545068]; U2AF2 (IntAct) [PMID 20562859]; U2SURP (BioGRID) [PMID 33545068]; UBA5 (IntAct) [PMID 20562859]; UBA52 (IntAct) [PMID 18083104]; UBB (IntAct) [PMID 18083104]; UBC (IntAct/BioGRID) [PMID 18083104, 28404643, 32612200]; UBE2B (BioGRID) [PMID 33545068]; UBE2D2 (BioGRID) [PMID 33545068]; UBE2L3 (BioGRID) [PMID 24566975]; UBE2N (BioGRID) [PMID 33545068]; UBE3C (BioGRID) [PMID 33545068]; UBQLN1 (BioGRID) [PMID 33545068]; ULK1 (IntAct/DIP/BioGRID) [PMID 20562859, 23043107, 24290141, 28253953, 30907226]; ULK2 (IntAct) [PMID 20562859].
MAP1LC3B interacts with UNC45A (BioGRID) [PMID 33545068]; UPF1 (BioGRID) [PMID 31006538]; UPF2 (BIND/IntAct/BioGRID/HPRD) [PMID 15231747]; UQCRC1 (BioGRID) [PMID 33545068]; USO1 (BioGRID) [PMID 31006538]; USP10 (BioGRID) [PMID 33577797]; USP14 (BioGRID) [PMID 29995557]; USP19 (BioGRID) [PMID 32453962]; VAMP2 (BioGRID) [PMID 27791468]; VAMP3 (BioGRID) [PMID 27791468]; VAMP4 (BioGRID) [PMID 27791468]; VAMP7 (BioGRID) [PMID 27791468]; VAMP8 (BioGRID) [PMID 27791468]; VARS1 (IntAct) [PMID 20562859]; VCP (BioGRID) [PMID 27561680, 29149599, 29941173, 33545068]; VHL (BioGRID) [PMID 30902965]; VIM (IntAct/BioGRID) [PMID 20562859, 31006538]; VTI1B (BioGRID) [PMID 27791468]; WBP11 (BioGRID) [PMID 31006538]; WDFY3 (IntAct) [PMID 18083104, 20417604, 24668264]; WDR3 (BioGRID) [PMID 33545068]; WDR45 (BioGRID) [PMID 31006538]; WDR48 (IntAct) [PMID 20562859]; WDR6 (BioGRID) [PMID 33545068]; WDR75 (BioGRID) [PMID 33545068].
MAP1LC3B interacts with WDR82 (BioGRID) [PMID 31006538]; WDR90 (IntAct/BioGRID) [PMID 35044719]; WIPF1 (IntAct) [PMID 36935496]; XPNPEP3 (IntAct) [PMID 20562859]; XPO5 (BioGRID) [PMID 33545068]; XRCC5 (IntAct) [PMID 20562859]; XRCC6 (IntAct) [PMID 20562859]; YAE1 (IntAct) [PMID 20562859]; YBX3 (IntAct) [PMID 20562859]; YES1 (BioGRID) [PMID 33545068]; YIPF3 (BioGRID) [PMID 31006538]; YIPF4 (BioGRID) [PMID 31006538]; YLPM1 (IntAct) [PMID 20562859]; YWHAE (BioGRID) [PMID 33545068]; YWHAG (BioGRID) [PMID 33545068]; ZC3H7B (BioGRID) [PMID 35831314]; ZNF207 (IntAct) [PMID 20562859]; ZNF326 (IntAct) [PMID 20562859]; ZNF638 (BioGRID) [PMID 31006538].